Organism: Homo sapiens
Source: Probes & Drugs

Targets (8):
- S100A13 (S100 calcium binding protein A13): other
- S100A2 (S100 calcium binding protein A2): antagonist
- HRH2 (histamine receptor H2): antagonist
- S100A12 (S100 calcium binding protein A12): antagonist
- HRH1 (histamine receptor H1): antagonist; biochemical pActivity 7.8; cellular pActivity 8.4; drug target
- S100B (S100 calcium binding protein B): other
- S100A1 (S100 calcium binding protein A1): antagonist
- HRH3 (histamine receptor H3): antagonist

Compound: olopatadine
